Organism: Homo sapiens
Source: Harmonizome
Gene-disease associations sourced from curated repositories, GWAS catalogues, animal models and the scientific literature

## Woodchuck Hepatocellular Carcinoma
Genes: MYC

## Influenza Nec
Genes: CCL17

## Corneal Thinning
Genes: CHRDL1, CHST6, COL5A1, KERA, SFTPA1, ZNF469

## Unilateral Small Kidney
Genes: REN

## Cellular Leiomyoma
Genes: ESR1, EZH2, LDHA, MED12, PGR

## Lymph Node Infected
Genes: CXCL11, PVR

## Combined Large Cell Neuroendocrine Carcinoma
Genes: EGFR

## Fibromatosis-Like Metaplastic Carcinoma
Genes: EGFR

## Insulinoma, Malignant
Genes: CDKN2A, EPCAM, INS, MEN1, MRC1, SST

## Infection By Aspergillus Flavus
Genes: IL2

## Photoparoxysmal Response 1
Genes: CASP1, LCK, TNF

## Acquired Polyneuropathy
Genes: EPO, PNPLA6, SCP2

## Abnormality Of Lateral Ventricle
A morphological anomal of the lateral ventricle. (Human Phenotype Ontology, HP_0030047)
Genes: ALG13, MAP2K2, SOS1, TANGO2

## Klebsiella Sepsis
Genes: RENBP

## Bilateral Renal Dysplasia
Genes: CHD1L, SON

## Parakeratosis Variegata
Genes: HLA-A, HLA-E

## Acute Congestive Heart Failure
Genes: AGT, NR0B2, PF4, PTPN6

## Knee Pain Chronic
Genes: ACR

## Bowenoid Papulosis
Genes: BIRC3, CCND1, TP53, XIAP

## Cryoglobulinemic Glomerulonephritis
Genes: CCL2

## Multidrug Resistant Pulmonary Tuberculosis
Genes: HLA-DRB1, RBM45

## Fixed Cutaneous Sporotrichosis
Genes: NTS

## Gamma-Cystathionase Deficiency
Genes: CTH, DGUOK, LMBRD1, MMACHC, PRDX1

## Skin Lymphangiosarcoma
Genes: SMUG1

## Second Degree Atrioventricular Block
Genes: CACNA1D, CACNA1S, GABRA3, KCNJ18, LMNA

## Rheumatic Mitral Regurgitation
Genes: MMP1

## Mongolian Spot
Genes: ATP5F1D, CCND1, GNAQ, GNPTAB, RREB1

## Distal Bile Duct Cancer
Genes: MT-CO2, PTGS2

## Deficiency Of Dihydrofolate Reductase
Genes: DHFR

## Destructive Thyroiditis
Genes: CCL2, EMD, PDCD1, SLC5A8, TG, TSHR


Collection: DisGeNET Gene-Disease Associations
